GO term: formate biosynthetic process
Species: Sus scrofa
Database: Gene Ontology annotations
Description: The chemical reactions and pathways resulting in the formation of formate, also known as methanoate, the anion HCOO- derived from methanoic (formic) acid.
Identifier: GO:0015943
Synonyms: formate anabolism; formate biosynthesis; formate formation; formate synthesis; formic acid biosynthesis; formic acid biosynthetic process
Parent terms: is a formate metabolic process; is a monocarboxylic acid biosynthetic process
Aspect: biological process
Evidence codes: IEA electronic annotation

Genes annotated directly (3):
- MTHFD1L (methylenetetrahydrofolate dehydrogenase (NADP+ dependent) 1 like): involved in, IEA
- MTHFD2 (methylenetetrahydrofolate dehydrogenase (NADP+ dependent) 2, methenyltetrahydrofolate cyclohydrolase): involved in, IEA
- SHMT2 (serine hydroxymethyltransferase 2): involved in, IEA
